Term: mucolipidosis III gamma
Species: Homo sapiens
Database: DISEASES (Jensen lab), knowledge channel; confidence from 1 to 5
Description: A mucolipidosis that is characterized by short stature, skeletal abnormalities, cardiomegaly, and developmental delay and that has material basis in homozygous or compound heterozygous mutation in the GNPTG gene, which encodes the gamma subunit of N-acetylglucosamine-1-phosphotransferase, on chromosome 16p13.
Identifier: DOID:0080678
Synonyms: GNPTG-MUCOLIPIDOSIS; ML IIIC; ML III gamma; mucolipidosis IIIC; mucolipidosis III, complementation group C; mucolipidosis III, Iranian variant form
Parent terms: is a autosomal recessive disease; is a mucolipidosis; is a glycoproteinosis

Genes annotated directly (1):
- GNPTG (N-acetylglucosamine-1-phosphate transferase subunit gamma): confidence 5, MedlinePlus
